# PMC3097097__F2

Organism: Homo sapiens
Source: Harmonizome dataset PFOCR Pathway Figure Associations 2023
Set type: pathway

Characterization of the myometrial transcriptome and biological pathways of spontaneous human labor at term (Pathway Figure Optical Character Recognition, )

Genes (14):
- CAT (catalase)
- CCL7 (C-C motif chemokine ligand 7)
- CS (citrate synthase)
- GSK3B (glycogen synthase kinase 3 beta)
- ICAM1 (intercellular adhesion molecule 1)
- IL17F (interleukin 17F)
- IL17RC (interleukin 17 receptor C)
- IL21 (interleukin 21)
- JAK1 (Janus kinase 1)
- JAK2 (Janus kinase 2)
- MMP1 (matrix metallopeptidase 1)
- MMP9 (matrix metallopeptidase 9)
- SP1 (Sp1 transcription factor)
- TRAF6 (TNF receptor associated factor 6)

Study: PMC3097097
Link: https://pfocr.wikipathways.org/figures/PMC3097097__F2.html
